Organism: Mus musculus
Source: Gene Ontology annotations
Aspect: biological process
Evidence codes: IDA direct assay; IMP mutant phenotype; ISO sequence orthology; ISS sequence or structural similarity

Genes annotated directly (4):
- Dusp1 (dual specificity phosphatase 1): involved in, IMP PMID:8355678
- Ppp2r1a (protein phosphatase 2, regulatory subunit A, alpha): acts upstream of or within, IDA (has input Bad) PMID:12944463
- Ppp3ca (protein phosphatase 3, catalytic subunit, alpha isoform): involved in, ISO
- Ppp5c (protein phosphatase 5, catalytic subunit): involved in, ISS; ISO

GO term: peptidyl-serine dephosphorylation
The removal of phosphoric residues from peptidyl-O-phospho-L-serine to form peptidyl-serine.
Identifier: GO:0070262
Parent terms: is a protein dephosphorylation
